# Degeneration of anterior horn cells

Organism: Homo sapiens
Source: Enrichr library DisGeNET
Set type: genes associated with a disease
Resource: https://www.disgenet.org

Genes (10):
UBA1, TFG, CPLANE1, IGHMBP2, VRK1, ASAH1, CEP126, SMN1, SETX, SOD1
